# connexin binding (GO:0071253)

Organism: Mus musculus
Source: miEAA, GO Annotations indirect mature

microRNAs (29):
- mmu-miR-466l-3p
- mmu-miR-190a-5p
- mmu-miR-19b-3p
- mmu-miR-7b-5p
- mmu-miR-425-5p
- mmu-miR-16-1-3p
- mmu-miR-694
- mmu-miR-1a-3p
- mmu-miR-24-3p
- mmu-miR-340-5p
- mmu-miR-15a-5p
- mmu-miR-338-5p
- mmu-miR-541-5p
- mmu-miR-136-5p
- mmu-miR-144-3p
- mmu-miR-362-5p
- mmu-miR-467f
- mmu-miR-669c-3p
- mmu-miR-222-3p
- mmu-miR-466f-3p
- mmu-miR-466q
- mmu-miR-181a-5p
- mmu-miR-324-3p
- mmu-miR-7212-3p
- mmu-miR-206-3p
- mmu-miR-503-3p
- mmu-miR-8118
- mmu-miR-672-3p
- mmu-miR-149-5p
